# oxaloacetate decarboxylase activity

Organism: Drosophila melanogaster
Source: Gene Ontology annotations
Aspect: molecular function
Evidence codes: ISS sequence or structural similarity

Catalysis of the reaction: H+ + oxaloacetate = CO2 + pyruvate.

Genes annotated directly (1):
- CG5793 (uncharacterized protein): enables, ISS

Identifier: GO:0008948
Synonyms: oxalacetic acid decarboxylase activity; oxaloacetate carboxy-lyase (pyruvate-forming)
Parent terms: is a carboxy-lyase activity
